Relations of Homo sapiens CC2D2B in curated interaction databases, through Pathway Commons

CC2D2B interacts with BCOR (BioGRID) [PMID 26687479]; HSF1 (BioGRID) [PMID 36339263]; POU5F1 (BioGRID) [PMID 26687479]; RALGDS (IntAct/BioGRID) [PMID 30021884]; TP53 (BioGRID) [PMID 32807901].